# regulation of collagen catabolic process

Organism: Canis lupus familiaris
Source: Gene Ontology annotations
Aspect: biological process
Evidence codes: IEA electronic annotation

Any process that modulates the rate, frequency or extent of collagen catabolism. Collagen catabolism is the proteolytic chemical reactions and pathways resulting in the breakdown of collagen in the extracellular matrix.

Genes annotated directly (1):
- FAP (fibroblast activation protein alpha): involved in, IEA

Further genes annotated to more specific terms (1):
- VSIR (V-set immunoregulatory receptor)

Identifier: GO:0010710
Synonyms: regulation of collagen breakdown; regulation of collagen catabolism; regulation of collagen degradation
Parent terms: is a regulation of catabolic process; is a regulation of collagen metabolic process
Regulates: regulates collagen catabolic process
Child terms with annotated genes: positive regulation of collagen catabolic process (1)
